# PMC9581534-elife-82669-supp2.xlsx-siCD81 Up annotation-Input ID

Organism: Homo sapiens
Source: Enrichr library Rummagene signatures
Set type: gene sets mined from supplementary tables of open-access papers
Resource: https://rummagene.com/

Labelled up (114):
ABT1, ACVR2B, ADAMTS2, ALPK2, ALS2CL, AMMECR1, ANKRD46, AOX1, ARID3A, ARMCX1, ASB13, AVL9, BAK1, BLCAP, BRWD1, BRWD3, BTBD10, BTRC, CCDC117, CD2AP, CDK6, CELF1, CHD7, CHRNB1, CHST4,
COL1A1, COL4A1, CPT1A, DAAM1, DCBLD1, DCP2, DNAJB9, DPH3, DPH3P1, ENTPD7, ETS1, FAM135A, FERMT2, FJX1, FNIP2, FUT4, GAN, GMFB, GTF2E1, HIC2, HIPK3, HMGA2, HSD17B10, HSPB8, HYCC2,
ISCA1, KLF11, KLF3, KLHDC3, KLHL15, LACTB, LEPROT, LSM11, MAP3K1, MAPK8, MARCHF3, MARCHF4, MB21D2, MED28, MEST, MFAP3, MICA, MICB, NEDD4, NLK, PANX1, PAQR3, PGM2, PGM2L1, PLA2G15,
PLAG1, PLEKHO2, PLIN2, PMAIP1, PNP, PPIF, PPIL1, PPT2, PROSER2, PRTG, RASA2, RCAN1, RFTN1, RGS10, RMND5A, ROBO4, RUFY3, SACS, SCML2, SEMA7A, SLC28A3, SLC38A9, SLC46A3, SNX12, SNX4,
SYS1, TAF11, TDG, TFAM, TGFBR2, TMEM167A, TMEM170A, TSPAN2, UBN2, WEE1, YOD1, ZBTB34, ZBTB37, ZBTB47

Study: PMC9581534
